# PMC5728719-elife-28415-fig2-data1.xlsx-15 Front V 15 Leader DE Up txt-Name

Organism: Homo sapiens
Source: Enrichr library Rummagene signatures
Set type: gene sets mined from supplementary tables of open-access papers
Resource: https://rummagene.com/

Labelled up (150):
ABCA7, ABLIM2, ACP3, ACTA1, ACTC1, ADAM8, ADAMTS7, ADCY8, AGMO, ALPK1, AMPD1, ANKEF1, ANKRD60, APOBEC2, ARX, ASB15, ASB2, B3GAT2, BCL11A, BEST3, C7, CALCA, CARMIL3, CASR, CASZ1,
CCN4, CDH5, CDH7, CFAP184, COL7A1, COLQ, CRB1, CRYBA2, CSGALNACT1, CSMD1, CSRP2, CYP17A1, DDC, DHRS9, DNAH1, DRD2, FBXO16, FGG, FHL1, FOXE3, FOXG1, GABRA5, GAD2, GAL3ST1, GLDN,
GLIS1, GOLPH3L, GPRIN3, GRIN3A, GTF2A1L, GUCY2C, HCN4, HIVEP2, HNF1A, HPSE, HSPB1, HTRA3, IFIH1, IL13RA2, ITIH5, KCNJ15, KCNJ8, KDR, KIAA0513, KLHL31, KLHL4, KLHL6, KNDC1, LAMC3, LDB3,
LGALS2, LGR6, LMX1A, LRRC56, MAPT, MARCO, MBP, MCMDC2, MGP, MROH1, MSS51, MYBPC3, MYH14, MYL2, MYO15A, NAALAD2, NAV3, NDP, NEU4, NINJ2, NUAK2, NXNL1, NXPH2, OR5AS1, OTOA,
OTOGL, OTOP1, OVCH2, PCGF5, PEX5L, PIK3AP1, PPEF1, PPM1L, PRDM6, RAB11FIP5, RBPMS2, RCAN2, RIPK4, RNF212, RYR2, SACK1G, SCIN, SCTR, SCUBE2, SH3TC2, SHISA3, SIGIRR, SIM2, SLC4A11, SLC67A1,
SLC6A11, SMPX, SMYD1, SNAP25, SNX18, SPNS3, STK32A, TAP1, TBX20, TBXA2R, TC2N, TEX55, TMEM82, TNNC1, TNNI2, TTLL2, TTN, UBXN11, UNC5D, UNC93A, UTS2R, VWF, XIRP1, XPNPEP2, ZNF488

Study: PMC5728719
